Organism: Homo sapiens
Source: ChIP-Atlas target genes
Method: ChIP-seq peaks within 1 kb of the transcription start site, averaged over public experiments; at most 1,000 genes are listed

Genes ranked by mean peak score (1000):
UCKL1, ST3GAL2, IFRD2, SCNM1, LYSMD1, DDX23, GSPT1, TMEM115, BANP, CHMP4B, CALCOCO1, CRTC2, TMTC3, CEP290, FEM1A, UNK, AP2S1, CLPB, HIKESHI, PAFAH2, BOD1, MRPL24, ZFYVE1, TSNAXIP1, RANBP10,
TCEA2, PHF12, NUDCD1, PNKD, AAMP, FBXL19, BTRC, PRCC, CALR3, C19orf44, USP48, VCPIP1, C8orf44-SGK3, ORMDL3, MMACHC, CCDC163, TOR1AIP1, SYMPK, PHB1, KMT2A, INTS9, HMBOX1, WDPCP, MDH1, FOXA3,
CTU1, PANK4, WASF1, CDC40, VPS50, HEPACAM2, SLC35B4, PPP1R12B, NTAN1, CLEC16A, RPS7, ZNF225, LAMTOR2, INVS, ERP44, ZSCAN22, UBQLN4, PPRC1, NPRL2, CYB561D2, ZNF337, SMARCAL1, KBTBD6, FASTKD1, PEMT,
TNFAIP1, IFT20, CTDP1, SNX17, EIF2B4, TFPT, PRPF31, TBL3, TMEM59, VIPAS39, AHSA1, SIRT2, NFKBIB, TTC33, CXXC1, RPIA, UQCC4, MICOS13, HSD11B1L, DSTYK, AHCYL2, TSSC4, GTF2H4, SNRPD1, LARS1,
COPS7B, COX7C, TSC2, NTHL1, DFFA, PANK3, UBR2, RIC8B, NIP7, COG8, ZNF444, CCDC90B, ING4, PDE6D, MED15, RPS26, ASXL1, ZNF605, GATB, SMPD3, KBTBD7, CCDC174, CARS1, GPR137, CCP110,
PHF23, TFEB, ZNF169, SNRPB2, TMEM43, CHCHD4, DYNC1I2, TMEM208, FBXL9P, ZNF26, BUB3, MAD2L1BP, SLC4A2, RPGRIP1L, FTO, FAM222A, CCDC150, MTRNR2L8, CDK5, KMT2B, FAM168A, ZNF56P, BUB1B, MAF1, BOLA1,
CNOT1, ZNF140, NOP14, GRK4, WNK1, ZNF235, ZNF420, MED11, TBPL1, ZNF189, MRPL50, PNPLA6, UBL7, C19orf53, SIRT6, ANKRD24, CDK8, BRIX1, ZNF749, TTC13, ELOC, FBXO46, TMEM101, NEDD8-MDP1, NEDD8,
GMPR2, WDR74, ZNF384, PHF13, RPL32, MED23, ZNF226, JOSD2, NSA2, GFM2, TRAPPC3, SFSWAP, WBP2, CLP1, ZNF133, ZFYVE19, DNAJC17, RPS20, ACTR1A, GTPBP2, NUF2, CCDC146, DESI2, SLX1B, SLX1A,
BOLA2B, BOLA2, SEL1L, ARHGAP9, ZNF45, ZNF224, HSPE1-MOB4, HSPE1, HSPD1, C1orf159, AURKAIP1, PRRG2, NOSIP, BLOC1S5, RPS3, CCDC77, DDX49, COPE, MARS1, SNX16, RABAC1, SUFU, DCAKD, ABCF2, STAU1,
TIMM21, FBXO15, SCAF1, NMT1, WDR87, SIPA1L3, WDR24, HSPH1, SCYL3, TMEM127, CIAO1, TMEM160, NDUFS3, KBTBD4, SASS6, CAPN10, SMG5, CWC22, SKIC2, NELFE, BOLA2-SMG1P6, ZNF529, EXOC2, PA2G4, GPR108,
ZW10, DERL1, ZFYVE28, CFAP99, ZNF2, AP2M1, MTRNR2L2, CCAR2, NUTF2, CENPT, RPL37, PCM1, EIF1AD, BANF1, RALBP1, DHX8, FBXW11, ZNF554, PSMD11, METTL3, LUC7L, TMEM102, PPP1R12C, NCLN, COMMD9,
DDX47, PPP2R5B, CDK5RAP2, MEN1, ATP5F1D, STK25, IPPK, SNX27, IDH3B, PEX26, RPL27, QTRT2, CCDC191, TMEM245, ZCCHC8, FBXO48, APLF, POLR2C, RANGAP1, PRMT6, ATG4C, DYNLT2, ERMARD, ZBTB45, TERF2,
NUP153, TBX6, UBAC1, AAR2, IFTAP, AP2B1, SF3A3, OSCAR, NDUFA3, THRAP3, NR1H2, MXI1, SECISBP2, MAX, ZMPSTE24, RPS6KB2, SSBP1, ZNF143, SOX6, C11orf58, TRAK2, STRADB, HTRA2, ZNF230, PHB2,
SLX4IP, KDM5A, ZNF268, THAP1, ZNF165, RPL12, LRSAM1, CNIH4, ING3, RAB1A, NKIRAS1, RPL6, AQR, GPANK1, CSNK2B, USE1, DCP1A, CTF1, RAB29, TOGARAM1, KLHL28, NUDT13, THYN1, ACAD8, PGK1,
PPP6C, ZNF527, NDUFS2, AKIRIN2, ZNF317, LTA4H, RPL15, COPS7A, INTS4, TRMT1L, SWT1, SLC25A19, RBSN, ZNF354A, ALG10B, GDAP1, TIMM13, GPBP1L1, SMUG1, C8orf76, NFXL1, IFRD1, COX16, FAF2, HSP90B1,
CHCHD3, GSK3A, AFG1L, IPO7, RMND1, DCPH1, B3GALNT2, TMEM69, DHX33, RTEL1, MRPS23, DMAC1, SNRPB, MFF, PIGU, BOD1L1, PRKCSH, ODAD3, KAT7, RPS19, CCNT1, EIF2S2, RNASEH2C, ZNF343, SURF6,
ZNF180, POMP, EIF1B, THAP4, YARS1, S100PBP, RTTN, UTP25, SKP2, LMBRD2, CRADD, ZNF354B, ZNF350, ZNF567, RPL18A, FIS1, SESN1, GINS3, POLR1B, GABPA, ATP5PF, TMEM222, CDK11A, PPP1R13L, SUGP1,
MAU2, PDCD10, SLC38A9, C1orf174, SNAPC3, LETM1, SERPINI1, KLHL20, C6orf89, SIRT4, IPO8, C12orf57, THOC6, HCFC1R1, PRPF4, CDC26, DPM2, SNAP47, VIRMA, KIF3B, ZC3H11A, NME1-NME2, NME1, GBA1, HSPA13,
ZNF37A, DUS3L, SERBP1, PES1, ZNF585A, CNPY2, UFD1, NOP16, HIGD2A, CDC45, FAM228B, TIMM23, CEP57L1, TRAF7, RBM48, PEX1, JMJD4, STOML2, ADAT1, PEX12, RBL1, RPS3A, ZNF473, VRK3, SH2B1,
MED27, N4BP2L2, SF3B6, RETSAT, LIN37, SDCCAG8, CEP170, EXOSC4, SETMAR, WDR46, PFDN6, TOR2A, CCDC59, MYL6B, ALG14, TMEM258, FEN1, ALG10, TPRKB, UBXN8, TM9SF4, ELP6, STX16, BCLAF1, FAM193A,
ZNF655, ATG4B, CWC25, MTRF1, NCDN, KIAA0319L, SPHK2, CLTC, ZNF484, TMEM33, ARMH3, ITPR1, RPL8, RAB7A, MRPL44, TSACC, CCT3, RAD51AP1, FERRY3, SNRPD3, GUCD1, CAPN15, DPM3, U2SURP, CEP128,
SLC33A1, NBEAL2, CCDC124, ZNF850, SEC11C, FAM185A, EIF3D, TOMM22, MTMR9, DDX46, GPKOW, GTF2H3, EIF2B1, SF3B5, RAB30, DPP9, TRIP4, PABPC1, IPO4, RPL18, TOP3B, ATR, POLR2J3, CIAO2A, RPLP2,
LSM5, MCM7, USP30, ZNF684, AHCTF1, PTPN11, UBE3B, INO80B, MRPL53, TRUB1, WRNIP1, EDEM2, SNRPE, ZNF408, ARHGAP1, DR1, HAUS6, FBXW2, AP4M1, ZNF599, DAXX, TRPC4AP, METTL26, DNM1L, EFTUD2,
DNAAF19, DPY19L4, ZSCAN5A, APH1A, XPOT, VTA1, NMBR, ZNF227, FYCO1, PSMF1, TSSK6, NDUFA13, RPS13, MVB12A, LUC7L2, ZNF570, ZFP91, GFUS, ZNF773, SCRIB, TPGS1, SELENOH, ZFP37, NUMA1, LRTOMT,
NUCB1, METTL18, FIRRM, HMGB1, ZNF862, VAPA, UTP3, LDAH, PRR14, LTN1, DARS2, CENPL, GALK2, PGM2L1, STRIP1, SZRD1, AIRIM, TUT7, RBM6, ISY1-RAB43, ISY1, TMED10, MRPS22, PARG, R3HCC1L,
SSR2, COPS2, TMEM109, PLAA, IFT74, MGRN1, TMBIM4, LEMD2, USP15, PSMD3, OPA1, CSRNP2, ADO, ZNF419, USP35, KCTD21, VPS41, ZNF451, MRPL20, VPS72, SSR3, APBA3, SCAMP3, MRPL54, MRPS31,
RUVBL1, KCTD5, TMEM186, PMM2, SHPK, CTNS, POLR1G, USPL1, RBL2, ARK2N, SF3B2, UQCC6, ANAPC5, INTS12, GSTCD, EIF5B, ZNF569, RPS27, VAMP7, ZNF331, MRPS15, ATP5MC2, POLDIP3, CSDE1, FBXW7,
WDR53, FBXO45, ZNF335, GRWD1, SLC38A7, BABAM1, MEA1, KLHDC3, HEXIM2, ZNF76, POGLUT2, BIVM, TOR1A, RAB5C, TIMM22, ZNF155, PTBP1, ZNF32, SEC22B, TXNDC9, ERCC6L2, PRAF2, LSG1, MYBL1, PPME1,
C2CD3, ATP5PO, MDM4, VRK1, TMBIM6, SRRM2, ERLIN2, FBXO31, LRRC47, ACIN1, KLHL18, KIF9, ZNF586, CLINT1, DTX2, ZNF284, TUFM, EIF2B5, REXO4, HIRIP3, ZDHHC14, CHCHD6, ZNF24, PSMD6, STARD10,
CHCHD5, TBP, MTF2, LMNA, EMC8, COX4I1, LNPEP, TTI2, PSMB1, DCAF10, SLC35A1, ENDOV, RPL29, PSMD12, FAM156A, ARPP19, ZNF302, NR1H3, ACP2, GTF2IRD2B, HBP1, SYT5, C12orf43, MRPL52, ADPRS,
FDPS, FMC1-LUC7L2, EMSY, RALGAPA2, NOLC1, SNX3, BORCS7, AMD1, ABRAXAS2, BICD2, PLEKHG2, PGBD4, EMC7, CIC, RBM45, C14orf119, PRORP, PPP2R3C, CLDND1, ZNF277, DOCK4, NECAP2, BRF2, ZSCAN32, ZNF174,
ZBTB40, CAND1, ZNF383, RBBP5, BMS1, ZNF286A, NUDCD3, FAM156B, GAPVD1, MPI, TAF3, TMEM248, SEPTIN9, TMEM229B, COPS8, MTR, DDX18, SH3BP5L, EXD2, ARL14EP, ACBD5, XKR7, PALB2, DCTN5, BET1,
FASTKD4, PPIL2, CEP85L, ZMAT5, UQCR10, CYREN, TRMT10A, MTTP, TIAL1, FRA10AC1, EXO1, ETFDH, C4orf46, TOE1, MUTYH, FMC1, CEP97, CHMP1B, MRPL10, LRRC46, IFT70B, GOLGA3, UBE2V1, ZSCAN25, REXO2,
MAD1L1, ZNF416, UBA52, C2orf42, ERCC4, GID4, ATPAF2, SLMAP, NCOA3, PSMC4, PRPF19, METTL17, EIF3G, IMP4, VMA22, DDX5, TNPO3, EIF3CL, EIF3C, ZNF446, IPO13, ABCC5, INO80C, ZNF546, ATG16L1,
DEDD, VEZT, FGD6, ITGB3BP, EFCAB7, ADSS2, CCNL1, HSBP1, CDK19, DNM2, GTF2H2C_2, FBXO38, GALM, NBN, WDTC1, RAB1B, MORF4L1, NFE2L2, KRR1, KANSL1, SCAMP4, ADAT3, GTF2H2C, LPXN, OVCA2,
LAS1L, MRPL19, MITD1, NPAS4, CNOT4, CYP4V2, LMAN2, CD2BP2, LCORL, ZC3H10, RPL38, CCDC86, SH2D6, PUM3, TTC1, GOSR1, NUP107, WDFY2, TXNL4B, DHX38, INTS1, TOMM6, CIAO3, LRWD1, ALKBH4,
PGS1, TAF13, CFL1, RNF121, LOC100133315, TFAM, SNRPC, SPECC1, RRM1, POLR3B, ILF3, H4C3, NUP214, MRPS18C, HELQ, GOSR2, SPTLC1, HNRNPF, SPC25, RWDD1, EIF4A1, AP1G1, SMG7, CCDC117, SLC30A6,
XPO6, TPR, ODR4, GFM1, ZNF805, MRPS33, ORC4, MBD5, ALDH9A1, RPL24, ZNF790, ZNF524, FIZ1, ZFP14, PFKM, ZNF436, PPIL3, NIF3L1, RNMT, MIMS1, SENP1, MRPL21, IGHMBP2, ZUP1, ITCH,
APPL2, ABCB8, NDUFS7, PSMD4, RPS16, NCBP2AS2, NCBP2, ITPRIP, ZNF721, PIGG, SPATC1L, SLC25A32, DCAF13, ZNF417, ENOX2, SETD1A, CLPTM1, CLPP, ZCWPW2, AZI2, EXOC4, UNC50, COA5, WDR70, STYXL1,
SERP1, EIF2A, PPIL4, ZNF211, CCNC, CDC27, ZNF500, SH3BP2, MED18, SMIM13, ZSWIM8, TRMT6, MCM8, TSNAX, JRK, YWHAB, TAF11, CCNI, RDH14, PHLPP1, STAT1, ZNF181, PREPL, METTL9, CAMKMT

Factor: ETS1 (ETS proto-oncogene 1, transcription factor)
